Organism: Mus musculus
Source: miEAA, GO Annotations indirect mature

microRNAs (25):
mmu-miR-146b-5p mmu-miR-450b-3p mmu-miR-298-5p mmu-miR-129-2-3p mmu-miR-369-3p mmu-miR-1958 mmu-miR-3064-5p mmu-miR-129-1-3p mmu-miR-324-3p mmu-miR-712-5p mmu-miR-1199-5p mmu-miR-3470b mmu-miR-374c-5p mmu-miR-1941-5p mmu-miR-129-5p mmu-miR-3085-3p mmu-miR-9-5p mmu-miR-450b-5p mmu-miR-511-5p mmu-miR-290a-5p mmu-miR-146a-5p mmu-miR-292a-5p mmu-miR-3087-3p mmu-miR-3104-3p mmu-miR-1892

microRNA set: FMN binding (GO:0010181)
